Factor: TRPS1 (transcriptional repressor GATA binding 1) (part 12 of 14)
Species: Homo sapiens
Database: GTRD 20.06
Method: at least one ChIP-seq meta-cluster of the factor in the promoter, -1000 to +100 bp from the transcription start site

Bound genes, continued:
PRKCH, PRKCH-AS1, PRKCI, PRKCQ, PRKCQ-AS1, PRKCSH, PRKCZ, PRKCZ-AS1, PRKCZ-DT, PRKD1, PRKD2, PRKD3, PRKD3-DT, PRKDC, PRKG1, PRKG1-AS1, PRKG2, PRKG2-AS1, PRKN, PRKRA, PRKRIP1, PRKX, PRLH, PRLHR, PRLR,
PRM3, PRMT1, PRMT2, PRMT2IP, PRMT3, PRMT5, PRMT5-DT, PRMT6, PRMT7, PRMT8, PRMT9, PRND, PRNP, PRNT, PRO1804, PROB1, PROC, PROCA1, PROCR, PRODH2, PRODHLP, PROK1, PROK2, PROKR1, PROM1,
PROM2, PRORP, PRORSD1P, PROS1, PROSER1, PROSER2, PROSER2-AS1, PROSER3, PROX1, PROX1-AS1, PROX2, PROZ, PRP4K, PRPF18, PRPF19, PRPF3, PRPF31, PRPF38A, PRPF38B, PRPF39, PRPF39-DT, PRPF4, PRPF40A, PRPF40B, PRPF6,
PRPF8, PRPH, PRPH2, PRPS1, PRPS1L1, PRPS2, PRPSAP1, PRPSAP2, PRR11, PRR12, PRR13, PRR14, PRR14L, PRR15, PRR15L, PRR16, PRR18, PRR19, PRR20G, PRR22, PRR23A, PRR23B, PRR23E, PRR25, PRR27,
PRR29, PRR29-AS1, PRR3, PRR30, PRR35, PRR36, PRR4, PRR5, PRR5-ARHGAP8, PRR5L, PRR7, PRRC1, PRRC2A, PRRC2B, PRRC2C, PRRG1, PRRG2, PRRG3, PRRG4, PRRT1, PRRT1B, PRRT2, PRRT3, PRRT3-AS1, PRRT4,
PRRX1, PRRX2, PRRX2-AS1, PRSS12, PRSS16, PRSS2, PRSS21, PRSS22, PRSS23, PRSS27, PRSS29P, PRSS3, PRSS30P, PRSS35, PRSS36, PRSS38, PRSS3P1, PRSS3P3, PRSS41, PRSS42P, PRSS46P, PRSS47P, PRSS48, PRSS51, PRSS53,
PRSS55, PRSS56, PRSS57, PRSS59P, PRSS8, PRTFDC1, PRTG, PRTN3, PRUNE1, PRUNE2, PRX, PRXL2A, PRXL2B, PRXL2C, PSAP, PSAPL1, PSAT1, PSAT1P3, PSCA, PSD, PSD2, PSD2-AS1, PSD3, PSD3-AS1, PSD4,
PSEN1, PSEN2, PSENEN, PSG10P, PSG11, PSG2, PSG4, PSG5, PSG6, PSG7, PSG8, PSG8-AS1, PSG9, PSIP1, PSKH1, PSKH2, PSMA1, PSMA2, PSMA2P3, PSMA3, PSMA3-AS1, PSMA4, PSMA5, PSMA6, PSMA7,
PSMA8, PSMB1, PSMB10, PSMB11, PSMB2, PSMB3, PSMB3P1, PSMB4, PSMB5, PSMB6, PSMB7, PSMB8, PSMB8-AS1, PSMB9, PSMC1, PSMC2, PSMC3, PSMC3IP, PSMC4, PSMC5, PSMC6, PSMD1, PSMD10, PSMD11, PSMD12,
PSMD12P1, PSMD13, PSMD14, PSMD14-DT, PSMD2, PSMD2P1, PSMD3, PSMD4, PSMD5, PSMD6, PSMD7, PSMD7-DT, PSMD8, PSMD8P1, PSMD9, PSME1, PSME2, PSME2P5, PSME3, PSME3IP1, PSME4, PSMF1, PSMG1, PSMG2, PSMG3,
PSMG3-AS1, PSMG4, PSORS1C1, PSORS1C2, PSPC1, PSPH, PSPN, PSRC1, PSTK, PSTPIP1, PSTPIP2, PTAFR, PTAR1, PTBP1, PTBP2, PTBP3, PTCD1, PTCD2, PTCD3, PTCH1, PTCH2, PTCHD1, PTCHD3, PTCHD4, PTCRA,
PTCSC2, PTDSS1, PTDSS2, PTEN, PTENP1, PTENP1-AS, PTER, PTF1A, PTGDR, PTGDS, PTGER1, PTGER2, PTGER3, PTGER4, PTGES, PTGES2, PTGES2-DT, PTGES3, PTGES3L, PTGES3L-AARSD1, PTGES3P4, PTGFR, PTGFRN, PTGIR, PTGIS,
PTGR1, PTGR2, PTGR3, PTGS1, PTGS2, PTH1R, PTH2, PTH2R, PTHLH, PTK2, PTK2B, PTK6, PTK7, PTMA, PTMAP5, PTMS, PTOV1, PTOV1-AS1, PTOV1P1, PTP4A1, PTP4A2, PTP4A3, PTPA, PTPDC1, PTPMT1,
PTPN1, PTPN11, PTPN12, PTPN13, PTPN14, PTPN18, PTPN2, PTPN20, PTPN21, PTPN22, PTPN23, PTPN23-DT, PTPN3, PTPN4, PTPN5, PTPN6, PTPN7, PTPN9, PTPRA, PTPRB, PTPRC, PTPRC-AS1, PTPRCAP, PTPRD, PTPRD-AS1,
PTPRD-DT, PTPRE, PTPRF, PTPRG, PTPRG-AS1, PTPRH, PTPRJ, PTPRK, PTPRM, PTPRN, PTPRN2, PTPRO, PTPRR, PTPRS, PTPRT, PTPRT-DT, PTPRU, PTPRVP, PTPRZ1, PTRH1, PTRH2, PTRHD1, PTS, PTTG1, PTTG1IP,
PTTG1IP2, PTX3, PTX4, PUDP, PUDPP3, PUF60, PUM1, PUM2, PUM3, PURA, PURB, PURG, PUS1, PUS10, PUS3, PUS7, PUS7L, PUSL1, PVALB, PVALEF, PVR, PVRIG, PVT1, PWAR1, PWP1,
PWP2, PWWP2A, PWWP2B, PWWP3A, PWWP3B, PXDC1, PXDN, PXDNL, PXK, PXMP2, PXMP4, PXN, PXN-AS1, PXT1, PXYLP1, PYCARD, PYCARD-AS1, PYCR1, PYCR2, PYCR3, PYDC1, PYGB, PYGL, PYGM, PYGO1,
PYGO2, PYHIN1, PYM1, PYROXD1, PYROXD2, PYURF, PYY, PYY2, PZP, QARS1, QDPR, QKI, QNG1, QPCT, QPCTL, QPRT, QRFP, QRFPR, QRICH1, QRICH2, QRSL1, QRSL1P1, QSER1, QSOX1, QSOX2,
QTGAL, QTMAN, QTMAN-AS1, QTRT1, QTRT1P1, QTRT2, R3HCC1, R3HCC1L, R3HDM1, R3HDM2, R3HDM2-DT, R3HDM4, R3HDML, R3HDML-AS1, RAB10, RAB11A, RAB11B, RAB11B-AS1, RAB11FIP1, RAB11FIP2, RAB11FIP3, RAB11FIP4, RAB11FIP5, RAB12, RAB13,
RAB14, RAB15, RAB17, RAB17-DT, RAB18, RAB19, RAB1A, RAB1B, RAB20, RAB21, RAB22A, RAB23, RAB24, RAB25, RAB26, RAB27A, RAB27B, RAB28, RAB29, RAB2A, RAB2B, RAB30, RAB30-DT, RAB31, RAB32,
RAB33A, RAB33B, RAB33B-AS1, RAB34, RAB35, RAB35-AS1, RAB36, RAB37, RAB38, RAB39A, RAB39B, RAB3A, RAB3B, RAB3C, RAB3D, RAB3GAP1, RAB3GAP2, RAB3IL1, RAB3IP, RAB3IP-DT, RAB40AL, RAB40B, RAB40C, RAB41, RAB42,
RAB43, RAB44, RAB4A, RAB4A-AS1, RAB4B, RAB5A, RAB5B, RAB5C, RAB5IF, RAB6A, RAB6B, RAB6C-AS1, RAB6D, RAB7A, RAB7B, RAB8A, RAB8B, RAB9A, RAB9B, RAB9BP1, RABAC1, RABEP1, RABEP2, RABEPK, RABGAP1,
RABGAP1L, RABGAP1L-DT, RABGEF1, RABGEF1P1, RABGGTA, RABGGTB, RABIF, RABL2A, RABL2B, RABL3, RABL6, RAC1, RAC1P7, RAC2, RAC3, RACGAP1, RACK1, RACK1P2, RAD1, RAD17, RAD18, RAD21, RAD21-AS1, RAD21L1, RAD23A,
RAD23B, RAD23BP1, RAD50, RAD51, RAD51-AS1, RAD51AP1, RAD51AP2, RAD51B, RAD51C, RAD51D, RAD52, RAD54B, RAD54L, RAD54L2, RAD9A, RAD9B, RADIL, RADX, RAE1, RAET1E, RAET1E-AS1, RAET1G, RAET1K, RAET1L, RAF1,
RAG1, RAG2, RAI1, RAI14, RAI2, RALA, RALB, RALBP1, RALBP1P1, RALGAPA1, RALGAPA1P1, RALGAPA2, RALGAPB, RALGDS, RALGPS1, RALGPS2, RALY, RALYL, RAMAC, RAMP1, RAMP2, RAMP2-AS1, RAMP3, RAN, RANBP1,
RANBP10, RANBP17, RANBP2, RANBP3, RANBP3-DT, RANBP3L, RANBP6, RANBP9, RANGAP1, RANGRF, RAP1A, RAP1B, RAP1GAP, RAP1GAP2, RAP1GAP2-AS1, RAP1GDS1, RAP2A, RAP2B, RAP2C, RAP2C-AS1, RAP2CP1, RAPGEF1, RAPGEF2, RAPGEF3, RAPGEF4,
RAPGEF4-AS1, RAPGEF5, RAPGEF6, RAPGEFL1, RAPH1, RAPSN, RARA, RARA-AS1, RARB, RARG, RARRES1, RARRES2, RARRES2P10, RARRES2P5, RARRES2P6, RARRES2P9, RARS1, RARS2, RASA1, RASA2, RASA2-IT1, RASA3, RASA4, RASA4B, RASAL1,
RASAL2, RASAL2-AS1, RASAL3, RASD1, RASD2, RASEF, RASGEF1A, RASGEF1B, RASGEF1C, RASGRF1, RASGRF1-AS1, RASGRF2, RASGRP1, RASGRP2, RASGRP3, RASGRP4, RASIP1, RASL10A, RASL10B, RASL11A, RASL11B, RASL12, RASSF1, RASSF1-AS1, RASSF10,
RASSF2, RASSF3, RASSF3-AS1, RASSF4, RASSF5, RASSF6, RASSF7, RASSF8, RASSF8-AS1, RASSF9, RAVER1, RAVER2, RAX, RAX2, RB1, RB1-DT, RB1CC1, RBAK, RBAK-RBAKDN, RBAKDN, RBBP4, RBBP5, RBBP6, RBBP7, RBBP8,
RBBP8-AS1, RBBP8NL, RBBP8P1, RBBP8P2, RBBP9, RBCK1, RBFA, RBFADN, RBFOX1, RBFOX2, RBFOX3, RBIS, RBISP4, RBISP5, RBKS, RBL1, RBL2, RBM10, RBM11, RBM11P1, RBM12, RBM12B, RBM12B-AS1, RBM12B-DT, RBM14,
RBM14-RBM4, RBM15, RBM15-AS1, RBM15B, RBM17, RBM18, RBM19, RBM20, RBM22, RBM22P12, RBM23, RBM24, RBM25, RBM26, RBM26-AS1, RBM27, RBM27-POU4F3, RBM28, RBM3, RBM33, RBM33-DT, RBM34, RBM38, RBM39, RBM39P1,
RBM4, RBM41, RBM42, RBM43, RBM44, RBM45, RBM46, RBM46-AS1, RBM47, RBM47-AS1, RBM48, RBM4B, RBM5, RBM6, RBM7, RBM8A, RBMS1, RBMS2, RBMS3, RBMS3-AS2, RBMS3-AS3, RBMX, RBMX2, RBMX2P1, RBMXL1,
RBMXL2, RBP1, RBP2, RBP4, RBP5, RBP7, RBPJ, RBPJL, RBPMS, RBPMS-AS1, RBPMS2, RBSN, RBX1, RC3H1, RC3H1-DT, RC3H2, RCAN1, RCAN2, RCAN2-DT, RCAN3, RCBTB1, RCBTB2, RCC1, RCC1L, RCC2,
RCC2-AS1, RCC2P5, RCCD1, RCE1, RCHY1, RCL1, RCN1, RCN2, RCN3, RCOR1, RCOR2, RCOR3, RCSD1, RCVRN, RD3, RDH10, RDH10-AS1, RDH11, RDH12, RDH13, RDH14, RDH5, RDH8, RDM1, RDM1P2,
RDM1P5, RDUR, RDX, RDXP1, REC114, REC8, RECK, RECQL, RECQL4, RECQL5, REDIC1, REEP1, REEP2, REEP3, REEP4, REEP5, REEP6, REG4, REL, REL-DT, RELA, RELB, RELCH, RELL1, RELL2,
RELN, RELT, REM1, REM2, REN, RENBP, REP15, REPIN1, REPIN1-AS1, REPS1, REPS2, RER1, RERE, RERG, RERGL, RESF1, RESP18, REST, RET, RETN, RETREG1, RETREG1-AS1, RETREG2, RETREG3, RETSAT,
REV1, REV3L, REX1BD, REXO1, REXO2, REXO4, REXO5, RF02164, RFC1, RFC2, RFC3, RFC3P1, RFC4, RFC5, RFESD, RFFL, RFK, RFKP2, RFKP3, RFKP6, RFNG, RFPL1, RFPL2, RFPL3, RFPL3S,
RFPL4AP5, RFT1, RFTN1, RFWD3, RFX1, RFX2, RFX3, RFX4, RFX5, RFX5-AS1, RFX6, RFX7, RFX8, RFXANK, RFXAP, RGCC, RGL1, RGL2, RGL3, RGL4, RGMA, RGMB, RGMB-AS1, RGN, RGP1,
RGPD1, RGPD3, RGPD4, RGPD4-DT, RGPD8, RGR, RGS10, RGS11, RGS12, RGS13, RGS14, RGS16, RGS17, RGS19, RGS2, RGS20, RGS22, RGS3, RGS4, RGS5, RGS6, RGS7, RGS7BP, RGS8, RGS9,
RGS9BP, RGSL1, RHAG, RHBDD1, RHBDD2, RHBDD3, RHBDF1, RHBDF2, RHBDL2, RHBDL3, RHBG, RHCE, RHCG, RHEB, RHEBL1, RHEX, RHNO1, RHO, RHOA, RHOB, RHOBTB1, RHOBTB2, RHOBTB2-AS1, RHOBTB3, RHOC,
RHOD, RHOF, RHOG, RHOH, RHOJ, RHOQ, RHOQ-AS1, RHOT1, RHOT1P1, RHOT2, RHOU, RHOV, RHOXF1-AS1, RHOXF1P1, RHOXF1P2, RHPN1, RHPN1-AS1, RHPN2, RIBC1, RIBC2, RIC1, RIC3, RIC3-DT, RIC8A, RIC8B,
RICTOR, RIDA, RIF1, RIGI, RIIAD1, RILP, RILPL1, RILPL2, RIMBP2, RIMBP3C, RIMKLA, RIMKLB, RIMOC1, RIMS1, RIMS2, RIMS3, RIMS4, RIN1, RIN2, RIN3, RING1, RINL, RINT1, RIOK1, RIOK2,
RIOK3, RIOX1, RIOX2, RIPK1, RIPK2, RIPK4, RIPOR1, RIPOR2, RIPOR3, RIPOR3-AS1, RIPPLY1, RIPPLY2, RIPPLY3, RIT1, RITA1, RLBP1, RLF, RLIG1, RLIG1P1, RLIM, RLIMP1, RLIMP2, RLIMP3, RLN1, RLN2,
RLN3, RMC1, RMDN1, RMDN2, RMDN3, RMI1, RMI2, RMND1, RMND5A, RMND5B, RMP24, RMP64, RMRP, RN7SK, RN7SKP103, RN7SKP106, RN7SKP109, RN7SKP11, RN7SKP110, RN7SKP111, RN7SKP114, RN7SKP117, RN7SKP129, RN7SKP130, RN7SKP134,
RN7SKP140, RN7SKP143, RN7SKP145, RN7SKP152, RN7SKP157, RN7SKP160, RN7SKP172, RN7SKP175, RN7SKP178, RN7SKP179, RN7SKP18, RN7SKP186, RN7SKP190, RN7SKP192, RN7SKP193, RN7SKP195, RN7SKP2, RN7SKP204, RN7SKP207, RN7SKP210, RN7SKP22, RN7SKP220, RN7SKP223, RN7SKP226, RN7SKP232,
RN7SKP241, RN7SKP250, RN7SKP256, RN7SKP26, RN7SKP261, RN7SKP270, RN7SKP276, RN7SKP292, RN7SKP37, RN7SKP4, RN7SKP40, RN7SKP44, RN7SKP49, RN7SKP50, RN7SKP52, RN7SKP56, RN7SKP66, RN7SKP73, RN7SKP76, RN7SKP80, RN7SKP85, RN7SKP9, RN7SKP92, RN7SKP94, RN7SKP96,
RN7SL1, RN7SL104P, RN7SL111P, RN7SL113P, RN7SL116P, RN7SL118P, RN7SL11P, RN7SL121P, RN7SL123P, RN7SL126P, RN7SL127P, RN7SL131P, RN7SL141P, RN7SL146P, RN7SL148P, RN7SL149P, RN7SL14P, RN7SL154P, RN7SL156P, RN7SL160P, RN7SL162P, RN7SL163P, RN7SL165P, RN7SL166P, RN7SL167P,
RN7SL169P, RN7SL170P, RN7SL174P, RN7SL176P, RN7SL177P, RN7SL180P, RN7SL181P, RN7SL182P, RN7SL183P, RN7SL187P, RN7SL18P, RN7SL190P, RN7SL191P, RN7SL192P, RN7SL197P, RN7SL198P, RN7SL19P, RN7SL2, RN7SL200P, RN7SL202P, RN7SL208P, RN7SL209P, RN7SL210P, RN7SL211P, RN7SL215P,
RN7SL217P, RN7SL219P, RN7SL220P, RN7SL230P, RN7SL233P, RN7SL236P, RN7SL23P, RN7SL241P, RN7SL242P, RN7SL248P, RN7SL258P, RN7SL25P, RN7SL260P, RN7SL263P, RN7SL265P, RN7SL266P, RN7SL268P, RN7SL26P, RN7SL274P, RN7SL275P, RN7SL279P, RN7SL285P, RN7SL288P, RN7SL290P, RN7SL291P,
RN7SL296P, RN7SL299P, RN7SL3, RN7SL300P, RN7SL304P, RN7SL305P, RN7SL308P, RN7SL309P, RN7SL30P, RN7SL310P, RN7SL311P, RN7SL316P, RN7SL319P, RN7SL322P, RN7SL328P, RN7SL329P, RN7SL32P, RN7SL332P, RN7SL333P, RN7SL338P, RN7SL33P, RN7SL344P, RN7SL346P, RN7SL34P, RN7SL350P,
RN7SL352P, RN7SL353P, RN7SL356P, RN7SL359P, RN7SL363P, RN7SL364P, RN7SL369P, RN7SL36P, RN7SL377P, RN7SL37P, RN7SL381P, RN7SL382P, RN7SL385P, RN7SL386P, RN7SL387P, RN7SL390P, RN7SL391P, RN7SL394P, RN7SL39P, RN7SL402P, RN7SL403P, RN7SL404P, RN7SL408P, RN7SL40P, RN7SL414P,
RN7SL416P, RN7SL418P, RN7SL41P, RN7SL420P, RN7SL426P, RN7SL429P, RN7SL430P, RN7SL431P, RN7SL432P, RN7SL434P, RN7SL43P, RN7SL441P, RN7SL443P, RN7SL444P, RN7SL445P, RN7SL446P, RN7SL447P, RN7SL448P, RN7SL44P, RN7SL452P, RN7SL453P, RN7SL454P, RN7SL455P, RN7SL456P, RN7SL45P,
RN7SL460P, RN7SL471P, RN7SL472P, RN7SL473P, RN7SL474P, RN7SL477P, RN7SL478P, RN7SL479P, RN7SL47P, RN7SL480P, RN7SL481P, RN7SL482P, RN7SL484P, RN7SL487P, RN7SL488P, RN7SL48P, RN7SL491P, RN7SL492P, RN7SL496P, RN7SL497P, RN7SL498P, RN7SL499P, RN7SL49P, RN7SL4P, RN7SL503P,
RN7SL510P, RN7SL513P, RN7SL516P, RN7SL520P, RN7SL521P, RN7SL523P, RN7SL525P, RN7SL531P, RN7SL535P, RN7SL538P, RN7SL553P, RN7SL554P, RN7SL555P, RN7SL556P, RN7SL557P, RN7SL558P, RN7SL560P, RN7SL566P, RN7SL567P, RN7SL570P, RN7SL575P, RN7SL577P, RN7SL57P, RN7SL587P, RN7SL592P,
RN7SL594P, RN7SL596P, RN7SL597P, RN7SL600P, RN7SL602P, RN7SL605P, RN7SL606P, RN7SL60P, RN7SL610P, RN7SL614P, RN7SL616P, RN7SL622P, RN7SL623P, RN7SL630P, RN7SL633P, RN7SL635P, RN7SL646P, RN7SL648P, RN7SL649P, RN7SL652P, RN7SL653P, RN7SL657P, RN7SL659P, RN7SL65P, RN7SL663P,
RN7SL664P, RN7SL665P, RN7SL668P, RN7SL672P, RN7SL678P, RN7SL679P, RN7SL680P, RN7SL684P, RN7SL685P, RN7SL688P, RN7SL68P, RN7SL692P, RN7SL693P, RN7SL698P, RN7SL703P, RN7SL704P, RN7SL708P, RN7SL713P, RN7SL716P, RN7SL719P, RN7SL726P, RN7SL732P, RN7SL733P, RN7SL734P, RN7SL735P,
RN7SL736P, RN7SL738P, RN7SL741P, RN7SL744P, RN7SL745P, RN7SL749P, RN7SL74P, RN7SL753P, RN7SL756P, RN7SL760P, RN7SL762P, RN7SL764P, RN7SL76P, RN7SL771P, RN7SL774P, RN7SL775P, RN7SL778P, RN7SL783P, RN7SL786P, RN7SL788P, RN7SL78P, RN7SL792P, RN7SL793P, RN7SL794P, RN7SL798P,
RN7SL799P, RN7SL800P, RN7SL809P, RN7SL811P, RN7SL812P, RN7SL813P, RN7SL814P, RN7SL81P, RN7SL823P, RN7SL82P, RN7SL832P, RN7SL833P, RN7SL835P, RN7SL838P, RN7SL840P, RN7SL843P, RN7SL849P, RN7SL850P, RN7SL851P, RN7SL856P, RN7SL860P, RN7SL862P, RN7SL865P, RN7SL870P, RN7SL88P,
RN7SL93P, RN7SL97P, RNA5-8SP2, RNA5-8SP5, RNA5S12, RNA5S13, RNA5S17, RNA5S6, RNA5SP111, RNA5SP120, RNA5SP121, RNA5SP122, RNA5SP123, RNA5SP127, RNA5SP129, RNA5SP131, RNA5SP136, RNA5SP138, RNA5SP140, RNA5SP143, RNA5SP144, RNA5SP146, RNA5SP151, RNA5SP152, RNA5SP153,
RNA5SP155, RNA5SP160, RNA5SP164, RNA5SP165, RNA5SP174, RNA5SP175, RNA5SP179, RNA5SP18, RNA5SP180, RNA5SP181, RNA5SP185, RNA5SP19, RNA5SP190, RNA5SP191, RNA5SP192, RNA5SP194, RNA5SP20, RNA5SP200, RNA5SP202, RNA5SP203, RNA5SP204, RNA5SP206, RNA5SP207, RNA5SP208, RNA5SP21,
RNA5SP210, RNA5SP211, RNA5SP212, RNA5SP215, RNA5SP219, RNA5SP233, RNA5SP237, RNA5SP238, RNA5SP240, RNA5SP241, RNA5SP242, RNA5SP243, RNA5SP244, RNA5SP245, RNA5SP248, RNA5SP250, RNA5SP269, RNA5SP270, RNA5SP272, RNA5SP274, RNA5SP276, RNA5SP277, RNA5SP278, RNA5SP280, RNA5SP282,
RNA5SP283, RNA5SP284, RNA5SP287, RNA5SP292, RNA5SP293, RNA5SP297, RNA5SP298, RNA5SP299, RNA5SP301, RNA5SP304, RNA5SP308, RNA5SP319, RNA5SP321, RNA5SP323, RNA5SP327, RNA5SP328, RNA5SP332, RNA5SP333, RNA5SP340, RNA5SP349, RNA5SP351, RNA5SP352, RNA5SP359, RNA5SP361, RNA5SP364,
RNA5SP369, RNA5SP371, RNA5SP372, RNA5SP377, RNA5SP378, RNA5SP379, RNA5SP38, RNA5SP384, RNA5SP385, RNA5SP386, RNA5SP392, RNA5SP393, RNA5SP399, RNA5SP40, RNA5SP406, RNA5SP407, RNA5SP408, RNA5SP409, RNA5SP410, RNA5SP411, RNA5SP412, RNA5SP413, RNA5SP414, RNA5SP417, RNA5SP418,
RNA5SP421, RNA5SP422, RNA5SP423, RNA5SP425, RNA5SP427, RNA5SP429, RNA5SP430, RNA5SP432, RNA5SP434, RNA5SP436, RNA5SP437, RNA5SP438, RNA5SP439, RNA5SP44, RNA5SP440, RNA5SP442, RNA5SP443, RNA5SP444, RNA5SP445, RNA5SP446, RNA5SP447, RNA5SP448, RNA5SP45, RNA5SP452, RNA5SP456,
RNA5SP457, RNA5SP462, RNA5SP463, RNA5SP464, RNA5SP466, RNA5SP467, RNA5SP469, RNA5SP47, RNA5SP476, RNA5SP478, RNA5SP480, RNA5SP481, RNA5SP486, RNA5SP488, RNA5SP489, RNA5SP49, RNA5SP491, RNA5SP492, RNA5SP494, RNA5SP498, RNA5SP503, RNA5SP51, RNA5SP524, RNA5SP528, RNA5SP530,
RNA5SP531, RNA5SP532, RNA5SP54, RNA5SP55, RNA5SP71, RNA5SP74, RNA5SP75, RNA5SP77, RNA5SP79, RNA5SP84, RNA5SP85, RNA5SP86, RNA5SP88, RNA5SP89, RNA5SP90, RNA5SP92, RNA5SP95, RNA5SP97, RNASE11, RNASE11-AS1, RNASE4, RNASEH1, RNASEH1-DT, RNASEH1P1, RNASEH1P2,
RNASEH2A, RNASEH2B, RNASEH2C, RNASEK, RNASEK-C17orf49, RNASEL, RNASET2, RND1, RND2, RND3, RNF10, RNF103, RNF103-CHMP3, RNF11, RNF111, RNF112, RNF113A, RNF113B, RNF114, RNF115, RNF121, RNF122, RNF123, RNF125, RNF126,
RNF126P1, RNF128, RNF13, RNF130, RNF135, RNF138, RNF138P2, RNF139, RNF139-DT, RNF14, RNF141, RNF144A, RNF144B, RNF145, RNF146, RNF149, RNF14P3, RNF14P4, RNF150, RNF151, RNF152, RNF157, RNF157-AS1, RNF166, RNF167,
RNF168, RNF169, RNF17, RNF170, RNF175, RNF180, RNF181, RNF182, RNF183, RNF185, RNF186, RNF187, RNF19A, RNF19B, RNF2, RNF20, RNF207, RNF212, RNF212B, RNF213, RNF213-AS1, RNF214, RNF215, RNF216, RNF216-IT1,
RNF216P1, RNF217, RNF217-AS1, RNF220, RNF222, RNF223, RNF224, RNF225, RNF227, RNF24, RNF25, RNF26, RNF31, RNF32, RNF32-DT, RNF34, RNF38, RNF39, RNF4, RNF40, RNF41, RNF43, RNF44, RNF5, RNF6,
RNF7, RNF8, RNFT1, RNFT1-DT, RNFT2, RNGTT, RNH1, RNLS, RNMT, RNPC3, RNPC3-DT, RNPC3P1, RNPEP, RNPEPL1, RNPS1, RNU1-1, RNU1-100P, RNU1-103P, RNU1-108P, RNU1-114P, RNU1-123P, RNU1-125P, RNU1-132P, RNU1-133P, RNU1-134P,
RNU1-136P, RNU1-139P, RNU1-142P, RNU1-151P, RNU1-153P, RNU1-154P, RNU1-155P, RNU1-16P, RNU1-19P, RNU1-31P, RNU1-38P, RNU1-39P, RNU1-42P, RNU1-47P, RNU1-52P, RNU1-56P, RNU1-57P, RNU1-58P, RNU1-5P, RNU1-64P, RNU1-67P, RNU1-72P, RNU1-74P, RNU1-7P, RNU1-83P,
RNU1-84P, RNU1-88P, RNU1-8P, RNU1-93P, RNU1-96P, RNU105C, RNU11, RNU11-3P, RNU11-4P, RNU11-5P, RNU11-6P, RNU12, RNU2-11P, RNU2-12P, RNU2-13P, RNU2-14P, RNU2-16P, RNU2-17P, RNU2-19P, RNU2-2, RNU2-21P, RNU2-24P, RNU2-25P, RNU2-27P, RNU2-30P,
RNU2-32P, RNU2-36P, RNU2-37P, RNU2-39P, RNU2-41P, RNU2-42P, RNU2-46P, RNU2-48P, RNU2-49P, RNU2-4P, RNU2-50P, RNU2-51P, RNU2-55P, RNU2-61P, RNU2-63P, RNU2-65P, RNU2-69P, RNU2-6P, RNU2-7P, RNU2-8P, RNU4-1, RNU4-14P, RNU4-16P, RNU4-2, RNU4-21P,
RNU4-32P, RNU4-34P, RNU4-39P, RNU4-40P, RNU4-41P, RNU4-47P, RNU4-50P, RNU4-51P, RNU4-52P, RNU4-59P, RNU4-60P, RNU4-61P, RNU4-63P, RNU4-70P, RNU4-71P, RNU4-72P, RNU4-74P, RNU4-75P, RNU4-78P, RNU4-83P, RNU4-90P, RNU4ATAC, RNU4ATAC12P, RNU4ATAC14P, RNU4ATAC15P,
RNU4ATAC5P, RNU5A-1, RNU5A-8P, RNU5B-1, RNU5D-1, RNU5E-1, RNU5E-10P, RNU5E-4P, RNU5E-6P, RNU5F-1, RNU5F-2P, RNU5F-8P, RNU6-1, RNU6-1003P, RNU6-1004P, RNU6-1005P, RNU6-1008P, RNU6-100P, RNU6-1013P, RNU6-1016P, RNU6-1017P, RNU6-101P, RNU6-1021P, RNU6-1023P, RNU6-1025P,
RNU6-1027P, RNU6-1028P, RNU6-1029P, RNU6-1035P, RNU6-1036P, RNU6-1043P, RNU6-1045P, RNU6-1050P, RNU6-1051P, RNU6-1054P, RNU6-1055P, RNU6-1067P, RNU6-1068P, RNU6-1069P, RNU6-106P, RNU6-107P, RNU6-1080P, RNU6-1084P, RNU6-1085P, RNU6-1088P, RNU6-1089P, RNU6-108P, RNU6-1092P, RNU6-1093P, RNU6-1095P,
RNU6-1099P, RNU6-10P, RNU6-1101P, RNU6-1104P, RNU6-1105P, RNU6-1107P, RNU6-1108P, RNU6-110P, RNU6-1111P, RNU6-1114P, RNU6-1115P, RNU6-1116P, RNU6-1127P, RNU6-1130P, RNU6-1134P, RNU6-1137P, RNU6-113P, RNU6-1146P, RNU6-1147P, RNU6-1148P, RNU6-1149P, RNU6-1152P, RNU6-1154P, RNU6-1156P, RNU6-1158P,
RNU6-1160P, RNU6-1163P, RNU6-1164P, RNU6-1165P, RNU6-1169P, RNU6-1170P, RNU6-1175P, RNU6-1178P, RNU6-117P, RNU6-1180P, RNU6-1181P, RNU6-1183P, RNU6-1186P, RNU6-1188P, RNU6-1191P, RNU6-1196P, RNU6-1198P, RNU6-11P, RNU6-1201P, RNU6-1203P, RNU6-1205P, RNU6-1206P, RNU6-1209P, RNU6-120P, RNU6-1212P,
RNU6-1213P, RNU6-1214P, RNU6-1215P, RNU6-1219P, RNU6-1220P, RNU6-1222P, RNU6-122P, RNU6-1231P, RNU6-1236P, RNU6-1237P, RNU6-1238P, RNU6-123P, RNU6-1240P, RNU6-1241P, RNU6-1242P, RNU6-1248P, RNU6-1256P, RNU6-1257P, RNU6-125P, RNU6-1261P, RNU6-1266P, RNU6-126P, RNU6-1276P, RNU6-1277P, RNU6-1279P,
RNU6-1281P, RNU6-1282P, RNU6-1290P, RNU6-1297P, RNU6-1299P, RNU6-12P, RNU6-1304P, RNU6-1305P, RNU6-1306P, RNU6-1309P, RNU6-1315P, RNU6-1316P, RNU6-131P, RNU6-1322P, RNU6-1327P, RNU6-1329P, RNU6-132P, RNU6-1331P, RNU6-1332P, RNU6-1333P, RNU6-1335P, RNU6-1337P, RNU6-135P, RNU6-141P, RNU6-146P,
RNU6-150P, RNU6-151P, RNU6-158P, RNU6-15P, RNU6-163P, RNU6-168P, RNU6-170P, RNU6-172P, RNU6-173P, RNU6-176P, RNU6-179P, RNU6-180P, RNU6-182P, RNU6-189P, RNU6-190P, RNU6-197P, RNU6-199P, RNU6-2, RNU6-201P, RNU6-203P, RNU6-205P, RNU6-206P, RNU6-208P, RNU6-20P, RNU6-211P,
RNU6-213P, RNU6-216P, RNU6-220P, RNU6-222P, RNU6-225P, RNU6-227P, RNU6-228P, RNU6-229P, RNU6-233P, RNU6-235P, RNU6-237P, RNU6-238P, RNU6-240P, RNU6-242P, RNU6-246P, RNU6-247P, RNU6-248P, RNU6-24P, RNU6-252P, RNU6-254P, RNU6-257P, RNU6-262P, RNU6-263P, RNU6-268P, RNU6-270P,
RNU6-272P, RNU6-275P, RNU6-282P, RNU6-283P, RNU6-287P, RNU6-288P, RNU6-291P, RNU6-293P, RNU6-295P, RNU6-298P, RNU6-299P, RNU6-300P, RNU6-301P, RNU6-302P, RNU6-304P, RNU6-306P, RNU6-311P, RNU6-312P, RNU6-313P, RNU6-316P, RNU6-31P, RNU6-322P, RNU6-327P, RNU6-333P, RNU6-340P,
RNU6-344P, RNU6-346P, RNU6-347P, RNU6-351P, RNU6-353P, RNU6-354P, RNU6-356P, RNU6-358P, RNU6-362P, RNU6-363P, RNU6-365P, RNU6-370P, RNU6-375P, RNU6-376P, RNU6-378P, RNU6-384P, RNU6-387P, RNU6-389P, RNU6-391P, RNU6-392P, RNU6-395P, RNU6-403P, RNU6-405P, RNU6-406P, RNU6-407P,
RNU6-409P, RNU6-410P, RNU6-411P, RNU6-415P, RNU6-416P, RNU6-417P, RNU6-421P, RNU6-422P, RNU6-430P, RNU6-431P, RNU6-433P, RNU6-435P, RNU6-43P, RNU6-440P, RNU6-444P, RNU6-450P, RNU6-453P, RNU6-454P, RNU6-456P, RNU6-45P, RNU6-468P, RNU6-46P, RNU6-470P, RNU6-471P, RNU6-474P,
RNU6-475P, RNU6-476P, RNU6-481P, RNU6-490P, RNU6-497P, RNU6-49P, RNU6-500P, RNU6-502P, RNU6-506P, RNU6-509P, RNU6-513P, RNU6-517P, RNU6-519P, RNU6-520P, RNU6-523P, RNU6-524P, RNU6-525P, RNU6-527P, RNU6-529P, RNU6-531P, RNU6-532P, RNU6-536P, RNU6-539P, RNU6-53P, RNU6-541P,
RNU6-543P, RNU6-545P, RNU6-549P, RNU6-554P, RNU6-559P, RNU6-55P, RNU6-560P, RNU6-563P, RNU6-564P, RNU6-570P, RNU6-571P, RNU6-573P, RNU6-57P, RNU6-584P, RNU6-587P, RNU6-588P, RNU6-592P, RNU6-593P, RNU6-596P, RNU6-601P, RNU6-605P, RNU6-608P, RNU6-609P, RNU6-612P, RNU6-616P,
RNU6-618P, RNU6-621P, RNU6-624P, RNU6-625P, RNU6-628P, RNU6-633P, RNU6-634P, RNU6-638P, RNU6-63P, RNU6-640P, RNU6-645P, RNU6-646P, RNU6-647P, RNU6-648P, RNU6-650P, RNU6-653P, RNU6-65P, RNU6-660P, RNU6-661P, RNU6-664P, RNU6-667P, RNU6-670P, RNU6-673P, RNU6-678P, RNU6-681P,
RNU6-686P, RNU6-689P, RNU6-692P, RNU6-693P, RNU6-694P, RNU6-696P, RNU6-6P, RNU6-7, RNU6-703P, RNU6-708P, RNU6-710P, RNU6-711P, RNU6-715P, RNU6-717P, RNU6-724P, RNU6-728P, RNU6-729P, RNU6-731P, RNU6-739P, RNU6-743P, RNU6-744P, RNU6-750P, RNU6-759P, RNU6-761P, RNU6-774P,
RNU6-777P, RNU6-780P, RNU6-781P, RNU6-782P, RNU6-784P, RNU6-789P, RNU6-78P, RNU6-790P, RNU6-792P, RNU6-793P, RNU6-794P, RNU6-797P, RNU6-8, RNU6-800P, RNU6-801P, RNU6-805P, RNU6-807P, RNU6-810P, RNU6-813P, RNU6-821P, RNU6-823P, RNU6-826P, RNU6-828P, RNU6-82P, RNU6-833P,
RNU6-834P, RNU6-836P, RNU6-840P, RNU6-847P, RNU6-850P, RNU6-858P, RNU6-859P, RNU6-862P, RNU6-863P, RNU6-864P, RNU6-866P, RNU6-867P, RNU6-869P, RNU6-86P, RNU6-874P, RNU6-875P, RNU6-877P, RNU6-878P, RNU6-879P, RNU6-87P, RNU6-880P, RNU6-881P, RNU6-883P, RNU6-886P, RNU6-88P,
RNU6-890P, RNU6-893P, RNU6-895P, RNU6-898P, RNU6-89P, RNU6-9, RNU6-900P, RNU6-908P, RNU6-90P, RNU6-910P, RNU6-911P, RNU6-913P, RNU6-914P, RNU6-915P, RNU6-917P, RNU6-919P, RNU6-921P, RNU6-925P, RNU6-928P, RNU6-929P, RNU6-92P, RNU6-938P, RNU6-942P, RNU6-945P, RNU6-946P,
RNU6-947P, RNU6-949P, RNU6-94P, RNU6-951P, RNU6-952P, RNU6-955P, RNU6-964P, RNU6-966P, RNU6-969P, RNU6-970P, RNU6-971P, RNU6-975P, RNU6-979P, RNU6-984P, RNU6-986P, RNU6-990P, RNU6-991P, RNU6-993P, RNU6-996P, RNU6-997P, RNU6-998P, RNU6-999P, RNU6ATAC, RNU6ATAC11P, RNU6ATAC18P,
RNU6ATAC22P, RNU6ATAC26P, RNU6ATAC27P, RNU6ATAC29P, RNU6ATAC2P, RNU6ATAC30P, RNU6ATAC32P, RNU6ATAC34P, RNU6ATAC41P, RNU6ATAC42P, RNU6ATAC7P, RNU6ATAC8P, RNU7-103P, RNU7-10P, RNU7-110P, RNU7-111P, RNU7-113P, RNU7-115P, RNU7-11P, RNU7-124P, RNU7-125P, RNU7-126P, RNU7-127P, RNU7-129P, RNU7-134P,
RNU7-140P, RNU7-14P, RNU7-151P, RNU7-155P, RNU7-156P, RNU7-160P, RNU7-161P, RNU7-169P, RNU7-170P, RNU7-171P, RNU7-174P, RNU7-181P, RNU7-182P, RNU7-186P, RNU7-187P, RNU7-18P, RNU7-193P, RNU7-195P, RNU7-19P, RNU7-21P, RNU7-22P, RNU7-23P, RNU7-26P, RNU7-27P, RNU7-38P,
RNU7-41P, RNU7-50P, RNU7-53P, RNU7-54P, RNU7-57P, RNU7-60P, RNU7-65P, RNU7-69P, RNU7-70P, RNU7-75P, RNU7-77P, RNU7-80P, RNU7-81P, RNU7-84P, RNU7-94P, RNU7-95P, RNU7-97P, RNVU1-1, RNVU1-14, RNVU1-15, RNVU1-17, RNVU1-18, RNVU1-19, RNVU1-2, RNVU1-21,
RNVU1-22, RNVU1-23, RNVU1-26, RNVU1-27, RNVU1-28, RNVU1-2A, RNVU1-3, RNVU1-31, RNVU1-34, RNVU1-4, RNVU1-6, RNVU1-7, RNY1, RNY1P10, RNY1P11, RNY1P12, RNY1P14, RNY1P16, RNY1P5, RNY1P9, RNY3, RNY3P11, RNY3P13, RNY3P16, RNY3P2,
RNY4, RNY4P19, RNY4P25, RNY4P29, RNY4P3, RNY4P30, RNY4P9, RO60, ROBO1, ROBO2, ROBO3, ROBO4, ROCK1, ROCK1P1, ROCK2, ROGDI, ROM1, ROMO1, ROPN1L, ROR1, ROR1-AS1, ROR2, RORA, RORA-AS1, RORB,
RORC, ROS1, ROSSALIND, RP1, RP1L1, RP2, RP9, RP9P, RPA1, RPA2, RPA3, RPA4, RPAIN, RPAP1, RPAP2, RPAP3, RPE, RPEP1, RPEP6, RPF1, RPF2, RPF2P2, RPGR, RPGRIP1, RPGRIP1L,
RPH3A, RPH3AL, RPIA, RPL10, RPL10A, RPL10AP6, RPL10AP9, RPL10L, RPL10P1, RPL10P12, RPL10P13, RPL10P15, RPL10P2, RPL10P7, RPL10P8, RPL11, RPL11P5, RPL12, RPL12P12, RPL12P20, RPL12P25, RPL12P3, RPL12P36, RPL12P37, RPL12P49,
RPL12P6, RPL12P7, RPL12P8, RPL13, RPL13A, RPL13AP14, RPL13AP18, RPL13AP19, RPL13AP20, RPL13AP22, RPL13AP26, RPL13AP27, RPL13AP3, RPL13AP6, RPL13P, RPL13P11, RPL13P12, RPL13P5, RPL13P6, RPL14, RPL14P3, RPL15, RPL15P1, RPL15P16, RPL15P18,
RPL15P20, RPL15P3, RPL15P4, RPL17, RPL17-C18orf32, RPL17P22, RPL17P26, RPL17P28, RPL17P30, RPL17P39, RPL17P4, RPL17P41, RPL17P46, RPL17P47, RPL17P48, RPL17P50, RPL17P52, RPL17P7, RPL17P9, RPL18, RPL18A, RPL18AP10, RPL18AP13, RPL18AP14, RPL18AP15,
RPL18AP16, RPL18AP2, RPL18AP3, RPL18AP4, RPL18AP5, RPL18AP6, RPL18AP8, RPL19, RPL19P14, RPL19P15, RPL19P19, RPL19P21, RPL19P4, RPL19P6, RPL19P9, RPL21, RPL21P10, RPL21P106, RPL21P110, RPL21P116, RPL21P117, RPL21P12, RPL21P122, RPL21P123, RPL21P124,
RPL21P125, RPL21P126, RPL21P128, RPL21P129, RPL21P130, RPL21P133, RPL21P134, RPL21P18, RPL21P2, RPL21P20, RPL21P21, RPL21P25, RPL21P26, RPL21P28, RPL21P29, RPL21P36, RPL21P45, RPL21P48, RPL21P49, RPL21P5, RPL21P51, RPL21P53, RPL21P54, RPL21P56, RPL21P57,
RPL21P62, RPL21P65, RPL21P67, RPL21P7, RPL21P76, RPL21P78, RPL21P82, RPL21P85, RPL21P86, RPL21P92, RPL21P93, RPL21P95, RPL21P96, RPL22, RPL22L1, RPL22P13, RPL22P19, RPL22P2, RPL22P20, RPL22P23, RPL22P3, RPL23, RPL23A, RPL23AP11, RPL23AP12,
RPL23AP14, RPL23AP15, RPL23AP20, RPL23AP21, RPL23AP23, RPL23AP31, RPL23AP41, RPL23AP42, RPL23AP49, RPL23AP5, RPL23AP50, RPL23AP51, RPL23AP52, RPL23AP66, RPL23AP7, RPL23AP70, RPL23AP71, RPL23AP74, RPL23AP77, RPL23AP79, RPL23AP8, RPL23AP82, RPL23AP85, RPL23AP89, RPL23AP90,
RPL23AP97, RPL24, RPL24P4, RPL24P5, RPL24P6, RPL24P8, RPL26, RPL26L1, RPL26L1-AS1, RPL26P10, RPL26P16, RPL26P19, RPL26P23, RPL26P30, RPL26P33, RPL26P8, RPL27, RPL27A, RPL27AP2, RPL27AP6, RPL27P12, RPL27P2, RPL27P3, RPL27P7, RPL27P9,
RPL28, RPL28P5, RPL29, RPL29P1, RPL29P2, RPL29P21, RPL29P34, RPL3, RPL30, RPL30P12, RPL31, RPL31P17, RPL31P18, RPL31P2, RPL31P21, RPL31P22, RPL31P24, RPL31P28, RPL31P30, RPL31P35, RPL31P42, RPL31P43, RPL31P48, RPL31P49, RPL31P5,
RPL31P52, RPL31P55, RPL31P56, RPL31P58, RPL31P60, RPL31P61, RPL31P64, RPL31P7, RPL31P8, RPL32, RPL32P18, RPL32P23, RPL32P24, RPL32P27, RPL32P29, RPL32P3, RPL32P30, RPL32P4, RPL32P6, RPL32P7, RPL34, RPL34-DT, RPL34P13, RPL34P18, RPL34P20,
RPL34P21, RPL34P22, RPL34P24, RPL34P27, RPL34P28, RPL34P29, RPL34P32, RPL34P5, RPL34P6, RPL34P8, RPL34P9, RPL35, RPL35A, RPL35AP, RPL35AP30, RPL35AP4, RPL35P1, RPL35P10, RPL35P5, RPL35P9, RPL36, RPL36A, RPL36A-HNRNPH2, RPL36AL, RPL36AP14,
RPL36AP21, RPL36AP26, RPL36AP46, RPL36AP52, RPL36P1, RPL36P12, RPL36P15, RPL36P17, RPL36P19, RPL36P20, RPL36P6, RPL36P7, RPL36P8, RPL37, RPL37A, RPL37A-DT, RPL37AP9, RPL37P1, RPL37P17, RPL37P18, RPL37P20, RPL37P24, RPL37P9, RPL38, RPL39
